Organism: Xenopus tropicalis
Source: Gene Ontology annotations
Aspect: cellular component
Evidence codes: IBA biological aspect of ancestor; IEA electronic annotation

Genes annotated directly (3):
- mre11: part of, IEA; IBA
- nbn (nibrin): part of, IEA; IBA
- rad50 (RAD50 homolog, double strand break repair protein): part of, IEA; IBA

GO term: Mre11 complex
Trimeric protein complex that possesses endonuclease activity; involved in meiotic recombination, DNA repair and checkpoint signaling. In Saccharomyces cerevisiae, the complex comprises Mre11p, Rad50p, and Xrs2p; complexes identified in other species generally contain proteins orthologous to the Saccharomyces cerevisiae proteins.
Identifier: GO:0030870
Synonyms: MRN complex; MRX complex; Rad50 complex; RAD50-MRE11-NBN complex; Rad50-Rad32-Nbs1 complex; RMX complex
Parent terms: is a nuclear protein-containing complex
